Organism: Homo sapiens
Source: Harmonizome dataset Pathway Commons Protein-Protein Interactions
Set type: interacting protein
Association: protein-protein associations from low-throughput or high-throughput protein-protein interaction data
Measurement: association by data aggregation

Genes (61):
- CDK11A (cyclin dependent kinase 11A)
- PIP4K2C (phosphatidylinositol-5-phosphate 4-kinase type 2 gamma)
- PCGF5 (polycomb group ring finger 5)
- AUTS2 (activator of transcription and developmental regulator AUTS2)
- RNF2 (ring finger protein 2)
- SQSTM1 (sequestosome 1)
- SRRM1 (serine and arginine repetitive matrix 1)
- FBRS (fibrosin)
- ELAVL1 (ELAV like RNA binding protein 1)
- CSNK2B (casein kinase 2 beta)
- BRD2 (bromodomain containing 2)
- BCAS2 (BCAS2 pre-mRNA processing factor)
- WDR5 (WD repeat domain 5)
- NRP1 (neuropilin 1)
- CDK11B (cyclin dependent kinase 11B)
- PRMT1 (protein arginine methyltransferase 1)
- KMT2A (lysine methyltransferase 2A)
- NKAP (NFKB activating protein)
- SAP30BP (SAP30 binding protein)
- COIL (coilin)
- TCOF1 (treacle ribosome biogenesis factor 1)
- GPC4 (glypican 4)
- PNN (pinin, desmosome associated protein)
- DEK (DEK proto-oncogene)
- PCGF3 (polycomb group ring finger 3)
- CCNL2 (cyclin L2)
- ARK2N (arkadia (RNF111) N-terminal like PKA signaling regulator 2N)
- RING1 (ring finger protein 1)
- CCNL1 (cyclin L1)
- SDAD1 (SDA1 domain containing 1)
- PRRC2C (proline rich coiled-coil 2C)
- DCAF7 (DDB1 and CUL4 associated factor 7)
- PRPF19 (pre-mRNA processing factor 19)
- HIRIP3 (HIRA interacting protein 3)
- CDC5L (cell division cycle 5 like)
- CSNK2A2 (casein kinase 2 alpha 2)
- CCDC59 (coiled-coil domain containing 59)
- HADHB (hydroxyacyl-CoA dehydrogenase trifunctional multienzyme complex subunit beta)
- CSNK2A1 (casein kinase 2 alpha 1)
- YAF2 (YY1 associated factor 2)
- PIP4K2B (phosphatidylinositol-5-phosphate 4-kinase type 2 beta)
- ZNF687 (zinc finger protein 687)
- FBRSL1 (fibrosin like 1)
- GPATCH2 (G-patch domain containing 2)
- PLRG1 (pleiotropic regulator 1)
- ZC3H18 (zinc finger CCCH-type containing 18)
- HADHA (hydroxyacyl-CoA dehydrogenase trifunctional multienzyme complex subunit alpha)
- SAP18 (Sin3A associated protein 18)
- GTPBP4 (GTP binding protein 4)
- THRAP3 (thyroid hormone receptor associated protein 3)
- HAGHL (hydroxyacylglutathione hydrolase like)
- SDC2 (syndecan 2)
- RYBP (RING1 and YY1 binding protein)
- PIP4K2A (phosphatidylinositol-5-phosphate 4-kinase type 2 alpha)
- RNF111 (ring finger protein 111)
- NKAPD1 (NKAP domain containing 1)
- RRP1B (ribosomal RNA processing 1B)
- NOLC1 (nucleolar and coiled-body phosphoprotein 1)
- EIF3J (eukaryotic translation initiation factor 3 subunit J)
- BCR (BCR activator of RhoGEF and GTPase)
- EIF3B (eukaryotic translation initiation factor 3 subunit B)

Gene list: EFCAB14
EF-hand calcium binding domain 14.  (NCBI Entrez Gene Database, 9813)
Link: http://www.ncbi.nlm.nih.gov/gene/9813
